Organism: Homo sapiens
Source: Harmonizome dataset Reactome Pathways 2024
Set type: pathway
Association: protein-pathway associations from curated pathways
Measurement: association by literature curation

Genes (7):
CHRNE, CHRNA4, CHRNB2, CHRNA3, CHRNB4, CHRND, CHRNG

Gene list: Highly sodium permeable postsynaptic acetylcholine nicotinic receptors
Link: https://reactome.org/PathwayBrowser/#/R-HSA-629587
